L-glutamine:D-fructose-6-phosphate transaminase (isomerizing) activity
Arabidopsis thaliana, Gene Ontology annotations

Catalysis of the reaction: D-fructose 6-phosphate + L-glutamine = D-glucosamine 6-phosphate + L-glutamate.

Identifier: GO:0004360
Synonyms: glucosamine-6-phosphate isomerase (glutamine-forming) activity; glutamine-fructose-6-phosphate transaminase (isomerizing) activity
Parent terms: is a amino acid transaminase activity
Aspect: molecular function
Evidence codes: IBA biological aspect of ancestor; IEA electronic annotation; ISS sequence or structural similarity

Genes annotated directly (1):
- GFAT (putative glucosamine-fructose-6-phosphate aminotransferase): enables, IEA; ISS; IBA
